meningioma
Rattus norvegicus, Rat Genome Database disease ontology annotations

A central nervous system cancer that are manifested in the central nervous system and arise from the arachnoid cap cells of the arachnoid villi in the meninges.

Identifier: DOID:3565
Synonyms: meningiomas; meningiomatoses; meningiomatosis; meningothelial cell tumor; multiple meningioma; multiple meningiomas
Parent terms: is a central nervous system cancer; is a Nerve Tissue Neoplasms; is a Vascular Tissue Neoplasms; is a Meningeal Neoplasms
Child terms with annotated genes: clear cell meningioma (1); familial meningioma (16); meninges sarcoma (1)
Evidence codes: ISO sequence orthology

Genes annotated directly (41):
- Akt1 (AKT serine/threonine kinase 1): ISO from ClinVar PMID:17611497; ISO from CTD PMID:23334667
- Alad (aminolevulinate dehydratase): ISO from CTD PMID:16140629
- Arhgap28 (Rho GTPase activating protein 28): severity, ISO PMID:19885562
- Bap1 (BRCA1 associated deubiquitinase 1): ISO from CTD PMID:25231345
- Csmd3 (CUB and Sushi multiple domains 3): ISO from ClinVar PMID:35101336
- Cst3 (cystatin C): ISO from CTD PMID:19747051
- Cstb (cystatin B): ISO from CTD PMID:19747051
- Ctsl (cathepsin L): ISO from CTD PMID:19747051
- Dnmt1 (DNA methyltransferase 1): ISO from ClinVar
- Dnmt3a (DNA methyltransferase 3 alpha): ISO from ClinVar PMID:11836534
- Epb41l3 (erythrocyte membrane protein band 4.1-like 3): ISO PMID:10888600
- Extl3 (exostosin-like glycosyltransferase 3): ISO from ClinVar PMID:28492532
- Fat3 (FAT atypical cadherin 3): ISO from ClinVar PMID:35101336
- Gpx3 (glutathione peroxidase 3): severity, ISO PMID:19885562
- Gstm3 (glutathione S-transferase mu 3): ISO PMID:16598069
- Gstm5 (glutathione S-transferase, mu 5): ISO PMID:16598069
- Hes1 (hes family bHLH transcription factor 1): ISO from CTD PMID:21127729
- Hgf (hepatocyte growth factor): disease progression, ISO PMID:12115353
- Klf4 (KLF transcription factor 4): ISO from ClinVar PMID:35101336
- Kmt2c (lysine methyltransferase 2C): ISO from ClinVar PMID:27993330
- Kmt2d (lysine methyltransferase 2D): disease progression, ISO PMID:26240495
- Mllt10 (MLLT10, histone lysine methyltransferase DOT1L cofactor): ISO from CTD PMID:21804547
- Mn1 (MN1 proto-oncogene, transcriptional regulator): ISO PMID:16398473; ISO PMID:7731706
- Mtrr (5-methyltetrahydrofolate-homocysteine methyltransferase reductase): susceptibility, ISO PMID:18483342
- Nf1 (neurofibromin 1): ISO from ClinVar PMID:10094256
- Nf2 (NF2, moesin-ezrin-radixin like (MERLIN) tumor suppressor): ISO from ClinVar PMID:12000789; ISO PMID:16398473; ISO from CTD PMID:23334667; 1 more
- Pdgfb (platelet derived growth factor subunit B): ISO from ClinVar
- Pgr (progesterone receptor): ISO from CTD PMID:19731987
- Pten (phosphatase and tensin homolog): ISO from CTD PMID:12085208; ISO from ClinVar PMID:12085208
- Rab44 (RAB44, member RAS oncogene family): ISO from ClinVar PMID:35101336
- Smarcb1 (SWI/SNF related BAF chromatin remodeling complex subunit B1): ISO PMID:22038540; ISO from ClinVar PMID:23906836
- Smarce1 (SWI/SNF related BAF chromatin remodeling complex subunit E1): ISO from ClinVar PMID:17576681; ISO PMID:29409008; ISO from CTD PMID:35681054
- Smo (smoothened, frizzled class receptor): ISO from CTD PMID:23334667
- Spon2 (spondin 2): severity, ISO PMID:19885562
- Sufu (SUFU negative regulator of hedgehog signaling): ISO from ClinVar PMID:35101336
- Tert (telomerase reverse transcriptase): ISO from ClinVar PMID:35101336
- Tnrc6a (trinucleotide repeat containing adaptor 6A): ISO from ClinVar PMID:35101336
- Tp53 (tumor protein p53): ISO from ClinVar PMID:12759240
- Traf7 (TNF receptor associated factor 7): ISO from ClinVar PMID:23348505
- Xrcc1 (X-ray repair cross complementing 1): susceptibility, ISO PMID:18330515
- Xrcc3 (X-ray repair cross complementing 3): susceptibility, ISO PMID:18330515

Further genes annotated to more specific terms (5):
Cdkn2a, Fndc3b, Lztr1, Rara, Recql4
